sterol metabolic process (GO:0016125)
Drosophila melanogaster, FlyEnrichr library GO Biological Process 2018

Set type: genes annotated to a Gene Ontology biological process

Genes (10):
- Arv1 (ACAT-related protein required for viability 1)
- CG11162 (uncharacterized protein)
- CG1998 (uncharacterized protein)
- CG8112 (uncharacterized protein)
- Eo (Ecdysone oxidase)
- Hmgcr (HMG Coenzyme A reductase)
- LBR (Lamin B receptor)
- Mvk (Mevalonate kinase)
- Npc1a (Niemann-Pick type C-1a)
- scu (scully)
